wound healing involved in inflammatory response
Gallus gallus, Gene Ontology annotations

The series of events that restore integrity to damaged tissue that contribute to an inflammatory response.

Identifier: GO:0002246
Parent terms: is a wound healing; part of inflammatory response to wounding
Child terms with annotated genes: connective tissue replacement involved in inflammatory response wound healing (1)
Aspect: biological process
Evidence codes: IEA electronic annotation

Genes annotated directly (2):
- TLR4 (toll like receptor 4): involved in, IEA
- HMOX1 (heme oxygenase 1): involved in, IEA

Further genes annotated to more specific terms (1):
HIF1A
